# pilomyxoid astrocytoma

Organism: Homo sapiens
Source: Rat Genome Database disease ontology annotations
Evidence codes: IAGP association of genotype and phenotype

A pilocytic astrocytoma that is characterized by a monomorphic architectural pattern, usually associated with the absence of Rosenthal fibers and eosinophilic granular bodies.

Genes annotated directly (2):
- FGFR1 (fibroblast growth factor receptor 1): IAGP from ClinVar PMID:25741868
- BRAF (B-Raf proto-oncogene, serine/threonine kinase): IAGP from ClinVar PMID:22159586

Identifier: DOID:4845
Parent terms: is a pilocytic astrocytoma
